Relations of Homo sapiens MARCHF5 in MSigDB transcription factor motif sets, through Pathway Commons

MARCHF5 has its expression controlled by ESR1; FOXA1; FOXF2; FOXJ1; FOXO4; GFI1; GTF3A; REPIN1; SP3; SRY; TCF3; TFAP4; ZIC1.